PD230270
Homo sapiens, Probes & Drugs

Targets (4):
- POLB (DNA polymerase beta): biochemical pActivity 4.05
- MAPT (microtubule associated protein tau): biochemical pActivity 4.6
- FTL (ferritin light chain): biochemical pActivity 4.75
- TP53 (tumor protein p53): biochemical pActivity 5.6
